negative regulation of mitotic cell cycle (GO:0045930)
Homo sapiens, miEAA, GO Annotations mature

microRNAs (5):
- hsa-miR-16-5p
- hsa-miR-134-5p
- hsa-miR-15b-5p
- hsa-miR-195-5p
- hsa-miR-21-5p
